Smarcad1 (SNF2 related chromatin remodeling ATPase with DExD box 1)
Mus musculus, ChIP-Atlas target genes

Method: ChIP-seq peaks within 1 kb of the transcription start site, averaged over public experiments; at most 1,000 genes are listed

Genes ranked by mean peak score (197):
Asmt, Sspn, Sfi1, Bod1, Zfp268, Pgk1, Gm3667, Smarca5, Zfp991, Fut8, Gm10406, Dux, Ifnz, Mtln, Zfp984, Lipo2, Zfp985, Pbx4, Zfp981, Mpp7, Cep112, 2610042L04Rik, Clcn4, Wiz, Gm3752,
Gm13283, Zfp982, Gm3739, Fmo4, Pik3r6, Gm2237, Dynlt2a2, Dynlt2a3, Als2, H2bc4, H2ac6, Gm21190, Tcte3, H2bc13, H2ac13, Ermardl1, H4c12, Zfp998, Gm51573, H2bc12, H2ac12, Cwc22, Gm5165, Gm21083, Zfp184,
Gm3383, Map1a, Gm3264, Potefam3a, Adgre4, Rex2, Zfp979, Stk32c, Lrrc27, Pih1d2, Nkapd1, H3c2, H2ac4, Abcc12, Potefam3b, H2bc15, H2ac15, Spata31e2, H2al1k, Gm3005, H2bc22, H2ac22, Erdr1x, Gm5458, Raet1d,
Potefam3e, H4c11, H2bc24, H2bc23, H2ac24, H2ac23, Ermardl2, Zfp980, Stxbp5l, Raet1e, Raet1c, Raet1b, H2bc11, H2ac11, Prdm9, Gm13290, Gm13289, Gm13285, Mrpl22, H2bc6, H3c4, H2bc7, H2ac7, Gm5797, Sp110,
H3c11, Elmod2, Zfp958, Gm3488, H2bc14, Rrs1, Tmem230, Or5b119, Jakmip2, Gm13287, Gm13275, Ermard, Ptpn13, E030030I06Rik, Gm13272, Wdr17, St6galnac1, Gm13288, Nudt2, Kif24, H3c10, Thoc1, Pramel51, Gm38396, Ska1,
Cltc, Ap3m2, Spring1, Rnft2, Zfp600, Gm9758, Dync2li1, Zfp968, Zfp967, Zfp966, Trim2, Sp140l2, Prepl, Gm51425, H2-T7, Camkmt, Zswim9, Snrpd2, Qpctl, Lig1, Raet1a, Zfp960, Srpra, Kdm2a, Foxred1,
Zfp977, Zfp97, Zfp978, Etfrf1, Dnai7, Zfp433, Gm32687, Snx1, Orai3, Scfd1, Kbtbd3, Aasdhppt, Ppp4r3b, Cmtr2, Setdb2, Nup155, Mterf1b, Gm45935, Cab39l, Slc43a3, Ndufc2, Ints9, Hmbox1, Cyb5r1, Ccl27a,
Vamp4, Trappc3l, Supt16, Hmox2, Uspl1, Ubn1, H2bc8, H2ac8, Glyr1, Rps20, Gm10220, Ggct, Ufl1, Utp25, Hjurp, Cdk5rap2, A730008H23Rik, Zfp512, Klf5, Fubp1, Dnajb4, Acyp2
